PMC3230686__F3
Homo sapiens, Harmonizome dataset PFOCR Pathway Figure Associations 2024

Induction of regulatory Tr1 cells and inhibition of TH17 cells by IL-27 (Pathway Figure Optical Character Recognition, )

Study: PMC3230686
Link: https://pfocr.wikipathways.org/figures/PMC3230686__F3.html
Set type: pathway
Association: protein-pathway associations extracted from figures in published literature
Measurement: association by literature curation

Genes (8):
AHR, RUNX1, FOXP3, SMAD3, MAF, RORC, STAT3, STAT1
